Organism: Schizosaccharomyces pombe
Source: PomBase single-locus phenotype annotations

Genes whose perturbation gives this phenotype (1):
- tdp1 (tyrosyl-DNA phosphodiesterase 1): tdp1delta (deletion, gel electrophoresis) PMID:22084197

Phenotype: abolished 3'-deoxyribose phosphate lyase activity
A molecular function phenotype in which 3'-deoxyribose phosphate lyase activity is absent.
Identifier: FYPO:0007229
Synonyms: 3'-deoxyribose phosphate lyase activity abolished; abolished 3'-dRP lyase activity
Parent terms: is a abolished catalytic activity; is a abnormal 3'-deoxyribose phosphate lyase activity
